Phenotype: Retinal arterial tortuosity
Species: Homo sapiens
Database: Human Phenotype Ontology gene annotations
Description: The presence of an increased number of twists and turns of the retinal artery.
Identifier: HP:0000631
Synonyms: Retinal artery tortuousity
Parent terms: is a Abnormal retinal arterial/arteriolar morphology; is a Arterial tortuosity; is a Retinal vascular tortuosity
Child terms with annotated genes: Central retinal vessel vascular tortuosity (11)

Genes with this phenotype in their diseases (2):
- COL4A1 (collagen type IV alpha 1 chain): HANAC syndrome (ORPHA:73229, frequent)
- ESAM (endothelial cell adhesion molecule): neurodevelopmental disorder with intracranial hemorrhage, seizures, and spasticity (OMIM:620371, 2/2)

Further genes annotated to more specific terms (11):
- MT-ATP6 (mitochondrially encoded ATP synthase 6)
- MT-CO3 (mitochondrially encoded cytochrome c oxidase III)
- MT-CYB (mitochondrially encoded cytochrome b)
- MT-ND1 (mitochondrially encoded NADH dehydrogenase 1)
- MT-ND2 (mitochondrially encoded NADH dehydrogenase 2)
- MT-ND4 (mitochondrially encoded NADH dehydrogenase 4)
- MT-ND4L (mitochondrially encoded NADH 4L dehydrogenase)
- MT-ND5 (mitochondrially encoded NADH dehydrogenase 5)
- MT-ND6 (mitochondrially encoded NADH dehydrogenase 6)
- NEK1 (NIMA related kinase 1)
- SELENOI (selenoprotein I)
